# Proteins Involved in Atopic Dermatitis

Organism: Homo sapiens
Source: Enrichr library Elsevier Pathway Collection
Set type: genes taking part in a curated pathway
Resource: http://www.transgene.ru/disease-pathways/

Genes (43):
- SELE (selectin E)
- PRF1 (perforin 1)
- CCL8 (C-C motif chemokine ligand 8)
- TAC1 (tachykinin precursor 1)
- FCER2 (Fc epsilon receptor II)
- IGHE (immunoglobulin heavy constant epsilon)
- TLR2 (toll like receptor 2)
- S100A8 (S100 calcium binding protein A8)
- IL18 (interleukin 18)
- HRH4 (histamine receptor H4)
- IL5 (interleukin 5)
- IL1B (interleukin 1 beta)
- IL13 (interleukin 13)
- CCL22 (C-C motif chemokine ligand 22)
- IL16 (interleukin 16)
- IL10 (interleukin 10)
- TSLP (thymic stromal lymphopoietin)
- CCR4 (C-C motif chemokine receptor 4)
- CD8A (CD8 subunit alpha)
- MYD88 (MYD88 innate immune signal transduction adaptor)
- GZMB (granzyme B)
- CTSE (cathepsin E)
- LTA (lymphotoxin alpha)
- CCL5 (C-C motif chemokine ligand 5)
- FLG (filaggrin)
- CCL17 (C-C motif chemokine ligand 17)
- TNF (tumor necrosis factor)
- FCER1A (Fc epsilon receptor Ia)
- IL33R (interleukin 33 receptor)
- STAT3 (signal transducer and activator of transcription 3)
- KLK7 (kallikrein related peptidase 7)
- F2RL1 (F2R like trypsin receptor 1)
- IL4 (interleukin 4)
- CSF2 (colony stimulating factor 2)
- POMC (proopiomelanocortin)
- CD4 (CD4 molecule)
- FAS (Fas cell surface death receptor)
- CAMP (cathelicidin antimicrobial peptide)
- CMA1 (chymase 1)
- CCL27 (C-C motif chemokine ligand 27)
- IFNG (interferon gamma)
- CCR3 (C-C motif chemokine receptor 3)
- CCL11 (C-C motif chemokine ligand 11)
